# PC(16:1(9Z)/22:5(4Z,7Z,10Z,13Z,16Z))

Organism: Homo sapiens
Source: Harmonizome dataset HMDB Metabolites of Enzymes
Set type: metabolite
Association: protein-metabolite associations by manual literature curation
Measurement: association by literature curation

Genes (77):
- ABCB4 (ATP binding cassette subfamily B member 4)
- APOA5 (apolipoprotein A5)
- ARFGAP1 (ARF GTPase activating protein 1)
- ATP10A (ATPase phospholipid transporting 10A (putative))
- ATP10B (ATPase phospholipid transporting 10B (putative))
- ATP10D (ATPase phospholipid transporting 10D (putative))
- ATP11A (ATPase phospholipid transporting 11A)
- ATP11B (ATPase phospholipid transporting 11B (putative))
- ATP11C (ATPase phospholipid transporting 11C (ATP11C blood group))
- ATP8A1 (ATPase phospholipid transporting 8A1)
- ATP8A2 (ATPase phospholipid transporting 8A2)
- ATP8B1 (ATPase phospholipid transporting 8B1)
- ATP8B2 (ATPase phospholipid transporting 8B2)
- ATP8B3 (ATPase phospholipid transporting 8B3)
- ATP8B4 (ATPase phospholipid transporting 8B4 (putative))
- ATP9A (ATPase phospholipid transporting 9A)
- BDH1 (3-hydroxybutyrate dehydrogenase 1)
- CEPT1 (choline/ethanolamine phosphotransferase 1)
- CHKA (choline kinase alpha)
- CHPT1 (choline phosphotransferase 1)
- CLC (Charcot-Leyden crystal galectin)
- LCAT (lecithin-cholesterol acyltransferase)
- LPCAT1 (lysophosphatidylcholine acyltransferase 1)
- LPCAT2 (lysophosphatidylcholine acyltransferase 2)
- LPCAT3 (lysophosphatidylcholine acyltransferase 3)
- LRAT (lecithin retinol acyltransferase)
- LYPLA1 (lysophospholipase 1)
- LYPLA2 (lysophospholipase 2)
- MOGAT2 (monoacylglycerol O-acyltransferase 2)
- PCTP (phosphatidylcholine transfer protein)
- PCYT1A (phosphate cytidylyltransferase 1A, choline)
- PCYT1B (phosphate cytidylyltransferase 1B, choline)
- PEBP1 (phosphatidylethanolamine binding protein 1)
- PEBP4 (phosphatidylethanolamine binding protein 4)
- PEMT (phosphatidylethanolamine N-methyltransferase)
- PITPNA (phosphatidylinositol transfer protein alpha)
- PITPNB (phosphatidylinositol transfer protein beta)
- PITPNM1 (phosphatidylinositol transfer protein membrane associated 1)
- PITPNM2 (phosphatidylinositol transfer protein membrane associated 2)
- PITPNM3 (PITPNM family member 3)
- PLA2G10 (phospholipase A2 group X)
- PLA2G12A (phospholipase A2 group XIIA)
- PLA2G12B (phospholipase A2 group XIIB)
- PLA2G15 (phospholipase A2 group XV)
- PLA2G1B (phospholipase A2 group IB)
- PLA2G2A (phospholipase A2 group IIA)
- PLA2G2C (phospholipase A2 group IIC)
- PLA2G2D (phospholipase A2 group IID)
- PLA2G2E (phospholipase A2 group IIE)
- PLA2G2F (phospholipase A2 group IIF)
- PLA2G3 (phospholipase A2 group III)
- PLA2G4A (phospholipase A2 group IVA)
- PLA2G4B (phospholipase A2 group IVB)
- PLA2G4C (phospholipase A2 group IVC)
- PLA2G4D (phospholipase A2 group IVD)
- PLA2G4E (phospholipase A2 group IVE)
- PLA2G4F (phospholipase A2 group IVF)
- PLA2G5 (phospholipase A2 group V)
- PLA2G6 (phospholipase A2 group VI)
- PLB1 (phospholipase B1)
- PLCD3 (phospholipase C delta 3)
- PLD1 (phospholipase D1)
- PLD2 (phospholipase D2)
- PLD3 (phospholipase D family member 3)
- PLD4 (phospholipase D family member 4)
- PLD6 (phospholipase D family member 6)
- PLSCR1 (phospholipid scramblase 1)
- PLSCR2 (phospholipid scramblase 2)
- PLSCR3 (phospholipid scramblase 3)
- PLSCR4 (phospholipid scramblase 4)
- PLSCR5 (phospholipid scramblase family member 5)
- PLTP (phospholipid transfer protein)
- PNPLA6 (patatin like domain 6, lysophospholipase)
- PTDSS1 (phosphatidylserine synthase 1)
- SCGB1A1 (secretoglobin family 1A member 1)
- SGMS1 (sphingomyelin synthase 1)
- SGMS2 (sphingomyelin synthase 2)

Link: http://www.hmdb.ca/metabolites/HMDB08022
